usf2
Homo sapiens, Harmonizome dataset GeneRIF Biological Term Annotations

upstream transcription factor 2, c-fos interacting. This gene encodes a member of the basic helix-loop-helix leucine zipper family, and can function as a cellular transcription factor. The encoded protein can activate transcription through pyrimidine-rich initiator (Inr) elements and E-box motifs. Two transcript variants encoding distinct isoforms have been identified for this gene. [provided by RefSeq, Jul 2008] (NCBI Entrez Gene Database, 7392)

Set type: biological term
Association: gene-biological term associations from literature-supported statements describing functions of genes
Measurement: association by literature curation

Genes (28):
- CTNNBIP1 (catenin beta interacting protein 1)
- GTF2I (general transcription factor IIi)
- ASCL2 (achaete-scute family bHLH transcription factor 2)
- USF1 (upstream transcription factor 1)
- STAT3 (signal transducer and activator of transcription 3)
- HAMP (hepcidin antimicrobial peptide)
- CYP19A1 (cytochrome P450 family 19 subfamily A member 1)
- USF2 (upstream transcription factor 2, c-fos interacting)
- HINT1 (histidine triad nucleotide binding protein 1)
- LIPC (lipase C, hepatic type)
- FOXE1 (forkhead box E1)
- MIR10A (microRNA 10a)
- NR5A1 (nuclear receptor subfamily 5 group A member 1)
- YY1 (YY1 transcription factor)
- NFKB1 (nuclear factor kappa B subunit 1)
- SERPINE1 (serpin family E member 1)
- RORC (RAR related orphan receptor C)
- EPAS1 (endothelial PAS domain protein 1)
- PIGR (polymeric immunoglobulin receptor)
- CEBPB (CCAAT enhancer binding protein beta)
- RAG2 (recombination activating 2)
- TFAP2A (transcription factor AP-2 alpha)
- ID1 (inhibitor of DNA binding 1)
- B2M (beta-2-microglobulin)
- HIF1A (hypoxia inducible factor 1 subunit alpha)
- ASPH (aspartate beta-hydroxylase)
- FOXA1 (forkhead box A1)
- CALCA (calcitonin related polypeptide alpha)
